Organism: Homo sapiens
Source: Harmonizome dataset GeneRIF Biological Term Annotations
Set type: biological term
Association: gene-biological term associations from literature-supported statements describing functions of genes
Measurement: association by literature curation

Genes (9):
BAG6, HDAC1, MIR122, PTTG1, PTTG1IP, SAP30, SLC5A5, YWHAB, ZNF395

Gene set: pbf
